# Zeaxanthins

Organism: Homo sapiens
Source: Enrichr library PhenGenI Association 2021
Set type: genes mapped to variants associated with a trait
Resource: https://www.ncbi.nlm.nih.gov/gap/phegeni

Genes (57):
KCNA5, DLGAP1, PTPRR, MIR924HG, LOC730100, SALL3, MLLT10, PSMC6P1, RPL12P40, SEMA3A, VAV2, CICP28, TSEN15, LINC00645, RBMX2P4, BCO1, ANKMY2, WNK2, DNAJC1, TTC29, FLJ46284, RPS3AP17, ARHGEF26-AS1, ATP5MGP4, PKD1L2,
DNAH5, SORCS2, IGBP1P5, EEF1A1P21, BRMS1L, EPAS1, LYN, GRIK4, DCLK2, RPS26P10, MIR4275, DIRC3, TMEM247, BNIP3P1, PALM2AKAP2, B3GALNT2, RPL26P21, CLGN, THBS2, RGS6, NTF3, LOC102724830, ELMOD2, ILF2P2, CYLC2,
ZYG11AP1, VN1R26P, C1orf21, LINC01029, SRGAP3, SMOC2, HNRNPRP1
